# Swr1 complex (GO:0000812)

Organism: Mus musculus
Source: miEAA, GO Annotations indirect mature

microRNAs (11):
mmu-miR-297a-5p, mmu-miR-467h, mmu-miR-466l-3p, mmu-miR-340-5p, mmu-miR-467e-5p, mmu-miR-3076-3p, mmu-miR-539-3p, mmu-miR-467b-5p, mmu-miR-5101, mmu-miR-15a-5p, mmu-miR-381-3p
